Gene set: IL18 signaling
Species: Homo sapiens
Database: Harmonizome dataset WikiPathways Pathways 2024
Link: https://www.wikipathways.org/pathways/WP4754.html
Set type: pathway
Association: protein-pathway associations from curated pathways
Measurement: association by literature curation

Genes (56):
CYCS, PRKCD, MAP2K7, CFLAR, TRAF6, PIK3R1, PRKCA, IMP3, LCK, IL18RAP, RPS6KB1, GRIN2B, TNFRSF1A, IKBKB, TNF, MAPK9, ACACB, PARP1, GSK3B, IRF1, NFKB1, NFKBIA, IL18, IRAK1, HSPB1,
SLC12A3, CHUK, MAPK1, CSN2, IL18R1, NCF1, BAX, TICAM2, MEF2A, TP53, MYD88, CASP8, NFATC4, PRKAA1, MAP3K7, FASLG, NCF2, MAPK3, GATA1, IL37, BID, RELA, PRKCB, CASP3, PTEN,
SP1, ELAVL1, CTNNB1, NOX1, FAS, CEBPB
